Driver genes in SKIN
Homo sapiens, IntOGen compendium of mutational cancer drivers

Parent terms: is a Cancer driver genes, all tumour types

Drivers (10):
- ARID1A (AT-rich interaction domain 1A): loss of function, (15% of 26 samples, HARTWIG_WGS_SKIN_2023)
- CDKN2A (cyclin dependent kinase inhibitor 2A): loss of function, (15% of 26 samples, HARTWIG_WGS_SKIN_2023)
- CTNNB1 (catenin beta 1): activating, (15% of 26 samples, HARTWIG_WGS_SKIN_2023)
- KDR (kinase insert domain receptor): activating, (15% of 26 samples, HARTWIG_WGS_SKIN_2023)
- LRP1B (LDL receptor related protein 1B): loss of function, (23% of 26 samples, HARTWIG_WGS_SKIN_2023)
- MYCN (MYCN proto-oncogene, bHLH transcription factor): activating, (19% of 26 samples, HARTWIG_WGS_SKIN_2023)
- NOTCH1 (notch receptor 1): activating, (19% of 26 samples, HARTWIG_WGS_SKIN_2023)
- PTCH1 (patched 1): loss of function, (19% of 26 samples, HARTWIG_WGS_SKIN_2023)
- SMO (smoothened, frizzled class receptor): activating, (15% of 26 samples, HARTWIG_WGS_SKIN_2023)
- TP53 (tumor protein p53): loss of function, (38% of 26 samples, HARTWIG_WGS_SKIN_2023)
